Organism: Homo sapiens
Source: Gene Ontology annotations
Aspect: molecular function
Evidence codes: IBA biological aspect of ancestor; IDA direct assay; IEA electronic annotation

Genes annotated directly (5):
- PPP1R3F (protein phosphatase 1 regulatory subunit 3F): enables, IDA PMID:21668450; IBA
- STBD1 (starch binding domain 1): enables, IDA PMID:20810658; IEA
- PPP1R3C (protein phosphatase 1 regulatory subunit 3C): enables, IBA; IEA
- EPM2A (EPM2A glucan phosphatase, laforin): enables, IDA PMID:11739371; IDA PMID:18617530; IDA PMID:25544560
- PPP1R3G (protein phosphatase 1 regulatory subunit 3G): enables, IBA; IEA

Genes annotated directly: enables, IBA (4):
- PPP1R3D (protein phosphatase 1 regulatory subunit 3D)
- PPP1R3B (protein phosphatase 1 regulatory subunit 3B)
- PPP1R3A (protein phosphatase 1 regulatory subunit 3A)
- PPP1R3E (protein phosphatase 1 regulatory subunit 3E)

Shown not to apply (1):
- EPM2A : enables, IDA PMID:18617530

GO term: glycogen binding
Binding to glycogen.
Identifier: GO:2001069
Parent terms: is a polysaccharide binding
